Organism: Mus musculus (genes given as human orthologs)
Source: Harmonizome dataset Allen Brain Atlas Adult Mouse Brain Tissue Gene Expression Profiles
Set type: tissue
Association: gene-tissue associations by differential expression of gene across tissues
Measurement: gene expression by in situ hybridization

High expression (927):
SLC22A15, MMP19, TLR5, TMEM230, EIF3D, LY75, PGP, AQP9, UNC93A, COPG2, ZNF502, PHKG1, EIF5, MRE11, ABCF2, ATP6V0B, PKD1L3, CSDE1, DYNLT2B, HS3ST1, ZNF707, MPHOSPH8, KCNA7, TTC9, ATG14,
CHP1, NME2, RTN2, STXBP1, NDUFB10, MPP1, HERC6, FANCA, CD46, NAPG, RGSL1, MEN1, SZT2, TCP11L1, KCNA10, ARHGEF10L, METTL24, TTC1, ECSCR, KIF26B, E4F1, BRAT1, HMGA1, LYNX1, LMLN,
KLRG2, TFRC, XIAP, FOXD2, ASB5, COMMD9, RNF168, GLT1D1, PRLHR, ANGPTL6, PSMC6, SNAP91, IRF9, FBXO27, CRPPA, ST3GAL3, SCARB1, OLFM4, MMRN2, DNMT3A, PPP2R3C, HS6ST1, CCDC43, DNAI7, SDR16C5,
DOP1B, DHX37, CDCA4, ATP5F1C, EIF3F, MYPOP, LIPE, PRKAB1, CLCN3, ASB11, GPR157, SLC5A6, YRDC, FCAMR, GOT2, LRRN4, MRPL51, MRPL19, SLX4, NEB, SLC35B4, HARS1, MTMR3, PIGX, CBY2,
KDM5D, MRPL10, DENR, AANAT, MYLK4, NR1D1, RAN, ATP6V0E2, MRPS2, PDE8A, GFUS, YWHAH, TANGO6, RSAD2, NRF1, MYC, ARID3A, COPS9, PYGO2, SLC4A8, VCP, BCL2L12, RXFP4, NFE2L2, C1QBP,
ARHGAP35, MLLT11, MAP1A, KLF1, SIGLEC9, SLC11A2, ZW10, CDC42BPB, CLINT1, SNF8, RSPO3, UBD, SELENOV, NUAK2, RND2, RARA, ZBTB40, ASB6, CLN8, NKIRAS2, COQ3, GJA3, BRICD5, TMEM139, SRXN1,
ABT1, HAO1, TMEM140, GLRX3, ABCD4, F11, SIPA1L2, KIAA2013, PLG, WNT2B, SLC25A3, SETBP1, MAP4K4, CAPN3, LIPT2, NIT1, PSMD11, PRSS42P, SEMA4A, ACRBP, SLC12A8, KATNBL1, TAT, RANBP17, EME1,
TLR8, KLC1, TBC1D9B, VSNL1, SLC38A12, SPDL1, RHOV, UQCRFS1, NDUFAF5, CLTB, TMCO5A, TAS2R1, FKTN, ADCY10, STK31, SLC6A14, AURKAIP1, TMED5, PPM1K, FOLR2, ATP6V1H, ACAD9, COPS6, PIKFYVE, FDX1,
SIT1, CISD1, E2F6, ETV3, DEXI, PRPF8, BMP5, HAPLN1, ZIK1, THADA, ATXN7L3, ADD2, STOX1, VNN1, HSCB, H3C8, FGF20, ADM, LSP1, RNF208, SCAMP3, STAB2, FAM111A, KRT12, SGCG,
C3, DCUN1D3, PEX11B, KLHDC2, CCDC185, TOP2A, UBA3, PNLIPRP1, SURF1, HECTD1, MEA1, KLHL24, THY1, SHOC2, MRAP2, PEBP4, NFAM1, DPP9, CRISPLD2, APBA1, SYNRG, MRPS12, LVRN, ZMPSTE24, IFT22,
ZNF408, UPF3A, SMIM20, C1QL4, TMT1A, HECTD2, SPOCK2, WNT1, PAQR4, KIAA1614, RUSF1, CRYGS, TMEM43, C4orf50, STX19, TRMT11, STAT2, EPGN, EEF2, MGAT5, KPNA2, KRT4, LCMT2, UAP1, BACE2,
SPDYA, EPS8L3, APC2, PRRX2, TIGD4, SRP54, ANO4, PNPO, FLT1, PRDX5, TBC1D23, RRP12, CRADD, G0S2, C2CD4A, KCNA1, TAAR2, OCIAD1, GGT6, JUND, LAMTOR2, SRP14, SMU1, KCNK10, WNT10B,
SPRYD3, TPRKB, ZBTB7A, ATP5F1A, SH3BP5L, GBA1, KCNA3, WDR70, CTSW, TIMM13, HLCS, ZNF275, PPP2R1B, HSD17B7, KIF1A, RBIS, PRKD1, CCNA1, POC1B, SLC39A6, ETHE1, ERAS, CLHC1, PNKD, ZBTB18,
ZNF654, FADS3, SLU7, KLHDC10, BMPR2, REN, PCSK7, CSK, COPS3, ASPN, USP5, ST8SIA4, TYW2, PLEKHS1, ZNF559-ZNF177, ESF1, SLIRP, IARS2, USP15, SLC2A3, LARP6, RAI1, ARL4C, SNX8, MAEA,
GPAT4, NDUFS8, EFTUD2, STIL, PPIA, COXFA4, GALNT12, C10orf71, SLC7A1, GPCPD1, PLK1, LMNB1, NRCAM, LCN10, LAMP1, TFDP2, DTX3L, COQ5, WNT4, DHDDS, C21orf91, BICDL1, TLR7, SCG3, TMPRSS5,
FAM168B, AZIN2, GAS1, GEMIN5, TMED4, INO80D, VEPH1, S100A4, B4GALNT2, BPIFA3, PPP1CB, TRMT10A, ARAP3, NIPA2, CMPK2, UROD, GP9, PSMB7, CRLF2, IRAK1, GDI2, PTGDR2, MS4A6A, URB2, G6PD,
TMCC2, PTPN18, MSH2, JAK3, KPNA1, GNAT3, NOD2, DOK4, CDC50A, OTOG, KLHL12, BTD, TNFRSF11B, UTF1, CCT8, GPX5, ENTR1, PCYT1B, SLC15A5, PLCD1, PLEKHB2, MGME1, DOCK8, ODF2L, ZBTB21,
NFX1, AAAS, PLK3, ZSCAN22, HMGXB3, ABRAXAS2, FBXW2, EIF4G2, GPBP1L1, CEP164, PARP16, TEAD1, EIF1B, ZBTB7C, SNRPB2, DDR1, B4GALNT3, TADA3, ZNF771, KBTBD3, MYO1F, ADAMDEC1, MC3R, CARMIL2, GHSR,
ST3GAL1, ME3, GPER1, SAXO4, KANSL2, CEP170B, C16orf86, TVP23A, OOSP2, SIAH2, MFSD6, SLC38A2, FRMD5, MAP3K20, SLC6A15, ZNF24, TXLNG, HOXA9, IRX2, NAIF1, ANXA4, KLC2, BBC3, PTPRT, MOSPD3,
IL12RB1, BBS7, EIF5A2, ABCC6, MLXIPL, CADPS, GSDMD, SCPEP1, MYH13, P2RX3, SDHD, ABCA7, BCL6B, BPNT2, DDIT4, WDR31, ABCC2, PAQR7, OPA1, ABCF1, SEC31A, MTDH, CS, ZZZ3, STX12,
BMPR1B, HGH1, IL21R, UBXN11, SCAND1, TRAF7, ING1, SLC6A16, TAP1, PIGK, MMEL1, FRMPD1, CYP26B1, DMP1, RAB11FIP5, CCNE2, MMP15, DIPK1A, CASP8AP2, CPTP, RAP1GDS1, MAP4K5, SLC25A11, DIP2B, SERPINA3,
ARL5B, CDCP2, SLC16A10, ARMCX5, SCFD1, TARS1, HLX, SYN3, FOXI2, APOBR, TBC1D5, RAB32, LPCAT4, STX11, HYPK, FREM2, CNR2, MIMS1, SH3BGRL2, MYB, ABTB2, FAM170B, MROH6, TCIM, TMEM65,
RPL13A, ATG3, CYBC1, DNAJB4, PPIH, PBRM1, DPT, TXNRD3, CDC5L, TSC22D2, APP, COL2A1, MED8, LATS1, LOC100505478, TULP1, PDPN, CLTA, REEP5, ETNK1, CCDC47, MEOX1, CCDC83, ZYX, UGP2,
CIMAP1D, RNF34, SEC16B, SIAH3, MIA2, SULT4A1, TEK, SMIM12, OAS3, PDCD11, SRPRB, IL21, COX4I1, PTBP2, WDR81, HOXC4, MRPS18B, SIK3, PAK2, GLB1L3, ITGAX, NR1H3, REEP1, CANT1, ERMARD,
BDP1, PPP1R14D, FAM174A, SUPT3H, CYP2R1, PSMD6, SUDS3, SPATA20, NAALADL1, ASAH1, TUBB4A, MSGN1, ADCY3, PRKAR2A, AGAP1, TNFRSF21, SLC4A3, SLC38A4, OLIG3, MCU, OSTF1, CER1, PREP, MSH6, NDUFV1,
FASTK, GARIN2, TBX15, PAPLN, MSX2, FEZ2, ABHD14A, EIF4G3, EAF1, USP18, TCF25, ATG4B, ATRX, SLC9A8, MIF, UQCRHL, LIMS1, PINX1, WDR7, VRTN, ASB2, DCN, ATIC, ATP4A, IRX1,
PDE6C, GABARAP, TRIOBP, ITPR3, MTOR, RIC8A, KAT5, RASSF5, EVX1, OSCP1, TWNK, CTHRC1, DTD1, MICU3, KANK1, CIDEA, LOC100132146, TTLL12, GOT1, DEPTOR, RTL8B, SMG8, CMAS, YJU2B, SNX19,
RIN2, RSRC1, VPS41, TMC4, APOL6, PTDSS1, DIO1, TAF13, TIPRL, PITRM1, ANKLE1, RPS27A, C12orf60, EMC8, NKPD1, FECH, TCF20, PRELID3A, ADAMTS14, SLC25A25, SEZ6L2, IQSEC1, ULK1, ARHGDIG, DKK4,
RTL8C, PHF20, AARS1, EPPK1, ZSWIM9, MAP2K2, SNCG, CDH7, MOAP1, NRG3, ZC3HC1, STMN3, MATN3, DUT, APBB2, EIF4ENIF1, SYCP3, BBS2, GMFB, TSC22D4, SRGAP3, EIF2S2, CFAP298, COIL, OR52L1,
USP20, CR1L, GALNT4, SGPL1, SLC27A2, IL10RA, RPS16, TINAG, C16orf54, TFEC, UBLCP1, PUS7, UFC1, MMAA, ANGPTL2, PADI2, SLC16A6, MCC, IPO4, CCDC174, GSR, CPLX1, TULP4, MAP6, NOL7,
BRSK1, ARF4, PIGZ, ATP13A2, COX10, NAE1, TPI1, CD302, PPARG, EEA1, LRP11, AEN, VPS4A, DDX60, KREMEN2, SEPTIN14, AUH, FAM120B, RWDD4, CDR2, MEPE, METTL15, MED4, TTC34, TMEM267,
UBE2Q2, AQP11, TAF1B, AMPD1, NDUFAF2, PALM2AKAP2, TAS2R38, VSX2, MGARP, LRRC14, DPYSL2, FAM163A, EHMT1, TMUB2, DRAXIN, ODAD3, PREB, KLHL15, MRPS18A, HDAC3, PAK4, SAT2, VPS35L, NKRF, BEX3,
SFR1, SCN9A, DEPDC7, MINDY1, REC8, TBC1D15, RBKS, MOCS2, ITGA9, ESS2, PTRHD1, MBNL3, KAZALD1, DDI2, RAB7A, WEE2, SLC38A1, THOP1, EIF5B, RAD17, SLC25A12, ANKRD33, GPR108, ADGRE1, TRIM16,
PAX4, KIN, C5orf63, MTERF3, MIA3, CEP57, GPHA2, KLHL27, C1QTNF5, C12orf71, HELZ, TSPAN17, ODR4, ADAMTS3, APAF1, XPNPEP2, CNDP1, ENO1, SPACA4, SNAPIN, ARHGAP44, JAG2, RNASEH2B, NRG4, PRKDC,
CBX8, TMEM62, HOXB5, DBNL, PHKG2, TPCN2, FES, TRIM10, TGFB3, FGF19, HDLBP, SLC28A1, DMWD, DNAJC9, PLAAT3, MORF4L1, ZNF446, NUDT18, KDM2B, RACK1, LOC101928220, MRPL47, PDK3, ALS2CL, UFSP2,
PRKAA1, ELOVL6, CBY3, KRT73, SLC35F6, KPNB1, CXCL16, SLC3A2, FAM169A, CHPF, STARD9, NEFH, MARF1, ILRUN, AVL9, CCKAR, FANCE, PAX9, KCNA2, TTC39B, MTF1, DCAF8, FAM217A, UBE2N, MRPS35,
GFI1B, TPD52L2, PHOSPHO1, APLP1, ZNF519, DUSP28, ENOX2, TRIM72, CTBP1, NFXL1, KRT28, RGS10, TTBK2, MTAP, PALB2, RCC1L, OPTN, DBT, PIH1D1, CXCL3, KCP, SLC25A39, ARL14, CYSLTR1, RCL1,
TSEN54, PDLIM2

Low expression (657):
NOX4, PCDHGA8, CLPS, DERL2, LNX2, ENAM, NAGPA, CILK1, MSR1, MMP14, PLA2G2F, SDC2, CCDC125, APH1B, EXOSC10, FNDC8, STAT6, RTL6, H2BC17, TBC1D20, SPATS2, ST14, LSR, ZBTB22, ALDH6A1,
KDM3A, GDPD4, RIC1, ARHGEF5, TLL1, NEURL3, C5orf46, WHR1, LRPAP1, METTL25B, PCDHGC3, SIX5, DHRS7B, CD300E, CHD3, ELMO2, LRP1, PLEKHG6, RNF135, KRT5, SYNE2, ZCCHC9, CASQ2, COMMD7, TRIM45,
PSD2, INHA, TEX56P, SIRAL2, PPFIBP1, ACAD10, MND1, RCN3, NOP2, MACROH2A1, CHRAC1, GRTP1, MAD2L1BP, SLC1A5, EFNB1, PPAT, ASGR2, ELAPOR1, SRSF10, ATF7IP, GNL2, MAST3, DNAJC4, TDRD5, REC114,
GAMT, H2AC4, TMEM245, GPX8, THBS2, MMP28, TACC3, CDC42SE1, NOS2, SLC6A1, YY1, GABRA1, C7, KCTD11, SACK1C, KAT2A, RSBN1, STAT5B, KRT79, FGF7, RELL1, CES3, ECT2, SETD4, SERPINB4,
DSG1, DMRTB1, SYBU, ACADVL, NME7, ANKRD23, SSRP1, PRRT4, IL1RAP, F2RL1, TMEM47, ZDHHC7, API5, CLCA1, MIF4GD, SPATA2, ST8SIA6, RPP25L, ARIH2, EMSY, SDHC, SOX18, SORCS3, MTARC1, H2BC18,
GUCY2C, ARL13A, TRAT1, ARID4A, ARHGEF6, OTOP1, SLC46A3, ERLEC1, RNASE1, DGKA, CD47, OR9A2, PAPOLG, SLC16A13, MLLT3, NIPAL2, PTPMT1, UBAP2, ZNF43, LPL, CNOT9, ADNP2, ABHD16B, RBPMS, KPTN,
HACL2, CD79A, TSKU, DCLRE1A, ITPRIPL2, C1QC, MTMR1, CSNK2A1, EIF3C, CDH12, TMED7, SPMAP1, RNF141, ALG3, MXD4, OR10W1, ZNF334, ATN1, TMEM82, TSPYL1, LZTR1, EPHA10, LTBP4, SYT17, CDT1,
MFAP3, TDP1, IL17RE, EEF1G, KDM5B, SETDB1, JAZF1, SLITRK5, HEPHL1, TRIM6, SASH3, GPRC5C, CDK5R2, MYCL, KCNJ9, SIX3, MEGF6, NPEPPS, OXCT1, HM13, SLC25A23, EXT2, NR2F1, RTN4, C7orf25,
PTPRA, SMARCD1, CDK17, OLFML3, TEX9, LYSMD4, FAM20B, SLC71A2, ALAS1, ITGB8, PNOC, RBM45, CBX7, WNT3A, TRPA1, KCTD12, PTPN6, VTN, EPYC, NDEL1, YTHDF3, DCAF12, AGPAT5, VPS52, RPL22,
FAM107A, POFUT3, C1orf54, SOX9, WDR83, GAL3ST2, FOXC1, PRPF6, VAMP7, CEMIP, HNRNPH3, WNT2, PIM1, OCEL1, PRDX6, MFSD2A, CNFN, BBS9, TMEM120A, CNOT7, IFITM5, AP1M2, MICOS13, AGR3, EPS8L2,
TJP2, NUP107, FAM110C, SPAG16, SLC25A18, ZFP57, DLG5, BCL7A, DGKZ, CAVIN3, HMGN1, NWD1, SPEF1, P3H3, SHTN1, CDC42EP1, PABPN1, TAFA3, ELK4, SLMAP, DDX41, RASSF10, MS4A2, ABRAXAS1, PLAGL1,
RSPH14, SDCCAG8, CDCA3, EPB41L2, DGKH, NHLH2, SNRNP35, DZIP3, ZNF250, LHPP, COL1A1, EID1, SMAP1, DSN1, ESYT2, NR4A3, RASGRP4, USP4, PSMD14, UBL7, RLN1, CA5A, BTNL2, ROM1, PARP6,
TRAM1, VPS45, TRIM55, MOXD1, DDX3X, SLC7A7, POU2F2, SLC16A11, TTC23L, SPIRE1, SULF2, TMEM222, WFS1, TFCP2L1, ATP13A1, CDPF1, A3GALT2, LRRTM1, AKAP8L, PDE4DIP, PRDM16, ITPA, CDC23, RHBDD1, SPG21,
RPE, FAM220A, SPATS2L, MESP1, SLC35G6, OTUD4, MED29, ST18, KRI1, ESAM, PIK3R2, REEP3, C10orf53, SNX24, LACC1, UGT2A2, PSMG3, FKBP1A, CDC40, AGXT, PDE5A, HNRNPL, FLAD1, SUMO2, COMMD3,
SYDE2, C1QA, PDS5B, INO80, COQ8A, LONRF3, LOXL3, KCNF1, H2AC25, THAP2, ASRGL1, ACVRL1, TCEANC, METTL23, SLC38A10, CLEC11A, PRRG3, PCED1B, UBTD2, PRR3, RIMS3, FLI1, TNNT1, CYP2C8, GRIN2B,
SIKE1, CCDC116, RNF8, USP24, MAF1, NCOA1, ATP6V0D1, AMOTL2, RBM10, EFNA1, KLHL28, TYROBP, HSD17B4, FBXL7, ADIPOQ, EDNRA, STXBP4, B3GAT1, ZNF365, CHPF2, GRID2, IFT57, HPDL, KMT5B, MED25,
P4HB, BCLAF1, LARGE2, NPHS2, ELL, UBL4B, SRPX2, ZNF12, PPA2, AMMECR1L, SPON1, GPR50, ADORA2B, MARCHF7, KAT14, PUM2, SPAM1, CYBB, IGFBP4, CD37, ALDH4A1, CAPN6, VPS9D1, CLP1, ACAD8,
CDC27, TENT5A, POMGNT1, TOM1, PCNX1, SLC17A9, GPBP1, FPR2, GRK6, MAT2B, KCNG2, SOX8, NADSYN1, METAP2, NIBAN2, MAU2, GRIN2C, DYNC1LI1, HECA, SNRNP70, RAC2, DCAF12L2, MLF2, WFIKKN2, IQCE,
TMEM202, PES1, RCBTB1, FAM32A, ITGB7, IL38, HOOK1, FUBP1, KLHDC3, HCFC2, MYEF2, PTHLH, MRPS16, IFIT2, H2BC4, C5AR2, ELP6, KIF27, RARS2, LYPLAL1, EFCAB9, ATAD1, DYNLT3, RNASEL, ZNF644,
ANKRD42, SMAD3, TSNAX, FIRRM, IFITM3, TMEM164, TBC1D22A, TMEM106B, DPY19L3, ARSB, MYADML2, ATG13, FUCA1, RRP7A, FAP, CTDSP2, ACKR5, TOGARAM2, ANTXR2, ULK4, PDZRN4, P4HA1, CARNMT1, CSMD1, SUCO,
TIAL1, SEC61A1, CTSF, ALKBH4, PIGL, DDX5, CABIN1, ANO1, ALCAM, FZD4, KDELR1, ABHD13, MTO1, AQP3, FLCN, RGS13, DDAH1, CLDN19, MPV17L2, UQCC2, UQCRC2, OR2T1, MCCC1, B4GALT3, SELPLG,
B3GNT3, IGF2, ZNF280D, CCDC60, KLK5, FKBP10, ADGRL3, LAPTM5, RGS12, CYP7B1, LECT2, HSD17B10, GAPVD1, BACE1, HSPG2, PLPP5, RAC1, NUCKS1, RDH5, MAP10, ABCA8, AZI2, SLC27A1, PPARA, LDB2,
RRS1, BAZ1B, SHANK3, POLR2K, DCAF13, SDHAF2, NYX, GRIK2, PTGIS, ANAPC4, TSPAN33, UBE2H, EHHADH, MAFF, SQOR, HNRNPLL, LAMA5, NAGLU, TBC1D13, ARSI, DNAI4, GPRC6A, CTNNA1, TUBGCP5, KCNK15,
HIGD1B, NPTX2, KCNIP3, SLC6A20, RNASE12, DDX31, PSD3, UNC13B, CEP112, DNASE1L3, NAB1, MPV17L, BANP, CKAP2, COX7A2, FAM133B, C18orf54, AK2, RPGR, GYPC, SFRP5, AGBL3, TREM2, UNC79, VPS8,
EPN2, ZIC2, THOC2, ZNF717, KRT81, MBIP, REEP2, LRRC38, TANGO2, ECRG4, MRPS17, ZNF397, AMN1, ORAI3, ZNF593, APBA3, TMEFF2, RGS7BP, MMP10, PAWR, FLJ22184, NUDT11, DCTN5, ARK2N, IL13RA1,
TBKBP1, BPIFA2, HNRNPH1, MCRIP1, SNX2, PCED1A, RP1L1, MAFB, CDCA5, UBP1, NEDD1, AADAT, KCTD16, ZNF205, WASHC3, CSNK1G1, DCLK2, HNRNPDL, TAFA2, FNDC9, OR1L8, CUL2, C1QTNF4, BLNK, SFSWAP,
GRK3, WLS, GIMAP6, ASPSCR1, SAP130, THOC1, CRACR2A

Gene list: intermediate stratum of r9BL
